# Loss of acquired purposeful hand skills

Organism: Homo sapiens
Source: Human Phenotype Ontology gene annotations

A type of neurodevelopmental regression characterized by deterioration or disappearance of previously acquired voluntary, goal-directed hand movements, such as reaching, grasping, manipulating objects, or self-feeding.

Genes with this phenotype in their diseases (1):
- MECP2 (methyl-CpG binding protein 2): Rett syndrome (OMIM:312750, 291/554)

Identifier: HP:6001482
Synonyms: Loss of acquired hand function; Loss of purposeful hand movements; Loss of purposeful hand skills; Loss of purposeful hand use; Regression of purposeful hand use
Parent terms: is a Motor regression
